Organism: Homo sapiens
Source: Enrichr library PFOCR Pathways 2023
Set type: genes read from a pathway figure of a published paper
Resource: https://pfocr.wikipathways.org/

Genes (10):
EGFR BCL2 CASP9 MTOR PCNA PTEN BAX PLP2 PGRMC1 CASP7

Gene list: PMC7974027 F7
Study: PMC7974027
